GO term: superoxide-generating NADPH oxidase activity
Species: Homo sapiens
Database: Gene Ontology annotations
Description: Catalysis of the reaction: NADPH + 2 O2 = H+ + NADP+ + 2 superoxide.
Identifier: GO:0106292
Parent terms: is a superoxide-generating NAD(P)H oxidase activity
Aspect: molecular function
Evidence codes: EXP inferred from experiment; IDA direct assay; IEA electronic annotation; IMP mutant phenotype

Genes annotated directly (5):
- CYBB (cytochrome b-245 beta chain): enables, IDA PMID:15338276; IMP PMID:15338276; IDA PMID:36241643; IDA PMID:36413210; 2 more
- NOX1 (NADPH oxidase 1): enables, EXP PMID:10485709; EXP PMID:14617635; EXP PMID:16329988; EXP PMID:16636067; 2 more
- NOX3 (NADPH oxidase 3): enables, EXP PMID:15181005; EXP PMID:15824103; IEA
- NOX4 (NADPH oxidase 4): enables, EXP PMID:10869423; EXP PMID:11032835; EXP PMID:15155719; EXP PMID:15572675; 9 more
- NOX5 (NADPH oxidase 5): enables, IDA PMID:11483596; EXP PMID:12686516; EXP PMID:14982937; EXP PMID:17275676; 8 more
